Organism: Mus musculus
Source: Gene Ontology annotations
Aspect: biological process
Evidence codes: IEA electronic annotation; ISO sequence orthology

Genes annotated directly (6):
- Aurkb (aurora kinase B): involved in, IEA; ISO
- Htr1a (5-hydroxytryptamine (serotonin) receptor 1A): involved in, ISO
- Katnb1 (katanin p80 (WD40-containing) subunit B 1): involved in, IEA; ISO
- Spast (spastin): involved in, IEA
- Stmn2 (stathmin-like 2): involved in, IEA; ISO
- Trpv4 (transient receptor potential cation channel, subfamily V, member 4): involved in, ISO; IEA

GO term: positive regulation of microtubule depolymerization
Any process that activates or increases the frequency, rate or extent of microtubule depolymerization.
Identifier: GO:0031117
Synonyms: microtubule destabilization; positive regulation of microtubule disassembly; up regulation of microtubule depolymerization; up-regulation of microtubule depolymerization; upregulation of microtubule depolymerization
Parent terms: is a positive regulation of microtubule polymerization or depolymerization; is a regulation of microtubule depolymerization; is a positive regulation of protein depolymerization; is a positive regulation of supramolecular fiber organization
Regulates: positively regulates microtubule depolymerization
